# nucleolar large rRNA transcription by RNA polymerase I

Organism: Macaca mulatta
Source: Gene Ontology annotations
Aspect: biological process
Evidence codes: IBA biological aspect of ancestor; IEA electronic annotation

The synthesis of the large ribosomal RNA (rRNA) transcript which encodes several rRNAs, e.g. in mammals 28S, 18S and 5.8S, from a nuclear DNA template transcribed by RNA polymerase I.

Genes annotated directly (4):
- TCOF1 (treacle ribosome biogenesis factor 1): involved in, IBA
- POLR1E (RNA polymerase I subunit E): involved in, IEA
- TAF1B (TATA-box binding protein associated factor, RNA polymerase I subunit B): involved in, IBA
- POLR1A (RNA polymerase I subunit A): involved in, IBA

Identifier: GO:0042790
Synonyms: transcription of nuclear large rRNA transcript from RNA polymerase I promoter; transcription of nuclear rRNA large Pol I transcript; transcription of nucleolar large rRNA by RNA polymerase I
Parent terms: is a transcription by RNA polymerase I; is a rRNA transcription
